chr1 17369 30503
Homo sapiens, miEAA, miRBase Cluster precursor

microRNAs (2):
- hsa-mir-1302-2
- hsa-mir-6859-1
